Organism: Escherichia coli K-12
Source: Gene Ontology annotations
Aspect: cellular component
Evidence codes: IBA biological aspect of ancestor; IPI physical interaction

Genes annotated directly (1):
- emrE: part of, IPI PMID:18024586; IBA

GO term: EmrE multidrug transporter complex
A transmembrane protein complex capable of transporting positively charged hydrophobic drugs across the plasma membrane thereby involved in conferring resistance to a wide range of toxic compounds (e.g. methyl viologen, ethidium bromide and acriflavine). It is commonly found in bacteria. In E. coli it forms a homodimer.
Identifier: GO:1990207
Parent terms: is a plasma membrane protein complex; is a transmembrane transporter complex
